congenital nongoitrous hypothyroidism 2
Caenorhabditis elegans, Alliance of Genome Resources disease annotations

A congenital hypothyroidism that has material basis in heterozygous mutation in the PAX8 gene on chromosome 2q13.

Identifier: DOID:0070124
Synonyms: athyreotic hypothyroidism; CHNG2; congenital hypothyroidism due to thyroid dysgenesis; congenital hypothyroidism due to thyroid dysgenesis or hypoplasia
Parent terms: is a autosomal dominant disease; is a thyroid malformation; is a Congenital Nongoitrous Hypothyroidism
Evidence codes: IEA electronic annotation

Associated genes (2):
- egl-38 (Paired box protein 5 homolog): implicated via orthology, IEA based on PAX8 (Hsa)
- pax-2 (Paired box protein 2 homolog): implicated via orthology, IEA based on PAX8 (Hsa)
